ATP transmembrane transporter activity
Homo sapiens, Harmonizome dataset GO Molecular Function Annotations 2025

Catalysis of the transfer of ATP, adenosine triphosphate, from one side of a membrane to the other. (Gene Ontology, GO_0005347)

Link: http://amigo.geneontology.org/amigo/term/GO:0005347
Set type: molecular function
Association: gene-molecular function associations from curated gene annotations
Measurement: association by literature curation

Genes (13):
- PANX1 (pannexin 1)
- SLC25A23 (solute carrier family 25 member 23)
- SLC25A5 (solute carrier family 25 member 5)
- ANKH (ANKH inorganic pyrophosphate transport regulator)
- SLC25A4 (solute carrier family 25 member 4)
- SLC17A9 (solute carrier family 17 member 9)
- SLC25A25 (solute carrier family 25 member 25)
- SLC25A24 (solute carrier family 25 member 24)
- SLC25A42 (solute carrier family 25 member 42)
- SLC25A17 (solute carrier family 25 member 17)
- SLC25A6 (solute carrier family 25 member 6)
- SLC25A41 (solute carrier family 25 member 41)
- SLC35B1 (solute carrier family 35 member B1)
